regulation of platelet-derived growth factor production
Rattus norvegicus, Gene Ontology annotations

Any process that modulates the rate, frequency, or extent of the appearance of any platelet-derived growth factor due to biosynthesis or secretion following a cellular stimulus, resulting in an increase in its intracellular or extracellular levels.

Identifier: GO:0090361
Parent terms: is a regulation of cytokine production
Regulates: regulates platelet-derived growth factor production
Child terms with annotated genes: positive regulation of platelet-derived growth factor production (2)
Aspect: biological process
Evidence codes: ISO sequence orthology

Genes annotated directly (1):
- Ndrg2 (NDRG family member 2): acts upstream of or within, ISO

Further genes annotated to more specific terms (2):
Serpinb7, Ptgs2
